# PMC4041745 F6

Organism: Homo sapiens
Source: Enrichr library PFOCR Pathways 2023
Set type: genes read from a pathway figure of a published paper
Resource: https://pfocr.wikipathways.org/

Genes (12):
- BRAF (B-Raf proto-oncogene, serine/threonine kinase)
- CDC42 (cell division cycle 42)
- EGFR (epidermal growth factor receptor)
- FER (FER tyrosine kinase)
- FYN (FYN proto-oncogene, Src family tyrosine kinase)
- GRB7 (growth factor receptor bound protein 7)
- LIMK2 (LIM domain kinase 2)
- PAK1 (p21 (RAC1) activated kinase 1)
- RAP1A (RAP1A, member of RAS oncogene family)
- ROCK2 (Rho associated coiled-coil containing protein kinase 2)
- TIAM1 (TIAM Rac1 associated GEF 1)
- VAV2 (vav guanine nucleotide exchange factor 2)

Study: PMC4041745
